Organism: Homo sapiens
Source: Enrichr library DisGeNET
Set type: genes associated with a disease
Resource: https://www.disgenet.org

Genes (60):
ABCB1 ACTG1 AGRP ALB ARTN BACH2 BRD4 BST2 CAP1 CCL2 CCR5 CD38 CD9 CHP1 COX8A CRH CSF2 CTAA1 CWC15 CYP3A4 CYP3A5 ENPP1 FLNA FSHMD1A GEM
GGTLC1 GPT GSTK1 HACD1 HAVCR2 HLA-B HLA-C HLA-DRB1 HSF4 IFNA1 IFNA13 IFNA2 IFNG IFNGR2 IFNL3 IL2 IL7R KIR3DL1 LAG3 LNPEP LOC102724197 NRSN1 PAEP PDCD1 RBM45
SERPINB6 SLC17A5 SLCO6A1 SORBS1 SRY TMED2 TPPP TRIM21 TRV-AAC1-5 VEGFA

Gene list: Viremia
